Compound: 2,4-DINITROTOLUENE
Species: Homo sapiens
Database: DSigDB
Evidence: PubChem bioassay activity

Targets (1):
- NFE2L2 (NFE2 like bZIP transcription factor 2): Potency 54.4827 uM
